embryonic cranial skeleton morphogenesis (GO:0048701)
Homo sapiens, miEAA, GO Annotations indirect mature

microRNAs (389):
hsa-let-7a-5p hsa-let-7b-5p hsa-let-7c-5p hsa-let-7d-5p hsa-let-7e-5p hsa-let-7f-2-3p hsa-let-7f-5p hsa-let-7g-5p hsa-let-7i-5p hsa-miR-1-3p hsa-miR-101-3p hsa-miR-103a-3p hsa-miR-105-5p hsa-miR-106a-5p hsa-miR-106b-5p hsa-miR-10a-3p hsa-miR-1180-3p hsa-miR-1185-1-3p hsa-miR-1185-2-3p hsa-miR-1185-5p hsa-miR-1193 hsa-miR-1200 hsa-miR-1233-5p hsa-miR-1253 hsa-miR-125a-5p
hsa-miR-125b-5p hsa-miR-1273h-5p hsa-miR-1276 hsa-miR-128-3p hsa-miR-1283 hsa-miR-129-5p hsa-miR-1294 hsa-miR-130a-3p hsa-miR-130b-3p hsa-miR-1343-3p hsa-miR-135b-5p hsa-miR-139-3p hsa-miR-140-5p hsa-miR-142-3p hsa-miR-142-5p hsa-miR-143-3p hsa-miR-145-5p hsa-miR-146a-3p hsa-miR-146b-5p hsa-miR-147a hsa-miR-149-3p hsa-miR-151a-3p hsa-miR-15a-3p hsa-miR-15a-5p hsa-miR-15b-5p
hsa-miR-16-1-3p hsa-miR-16-5p hsa-miR-17-5p hsa-miR-181a-5p hsa-miR-181c-5p hsa-miR-1827 hsa-miR-183-5p hsa-miR-185-5p hsa-miR-186-5p hsa-miR-187-5p hsa-miR-18a-3p hsa-miR-18a-5p hsa-miR-1910-3p hsa-miR-192-3p hsa-miR-193a-5p hsa-miR-193b-3p hsa-miR-195-5p hsa-miR-196a-5p hsa-miR-196b-5p hsa-miR-199a-5p hsa-miR-19a-3p hsa-miR-19b-1-5p hsa-miR-19b-3p hsa-miR-202-3p hsa-miR-202-5p
hsa-miR-203a-3p hsa-miR-204-3p hsa-miR-204-5p hsa-miR-206 hsa-miR-20a-3p hsa-miR-20a-5p hsa-miR-20b-5p hsa-miR-21-5p hsa-miR-210-3p hsa-miR-211-5p hsa-miR-2115-3p hsa-miR-2117 hsa-miR-214-3p hsa-miR-216a-3p hsa-miR-216a-5p hsa-miR-218-5p hsa-miR-221-3p hsa-miR-222-3p hsa-miR-2276-3p hsa-miR-2392 hsa-miR-23b-5p hsa-miR-2467-3p hsa-miR-2682-5p hsa-miR-26b-5p hsa-miR-27a-3p
hsa-miR-27b-3p hsa-miR-296-3p hsa-miR-298 hsa-miR-29b-3p hsa-miR-300 hsa-miR-301a-3p hsa-miR-301a-5p hsa-miR-301b-3p hsa-miR-301b-5p hsa-miR-302b-3p hsa-miR-302b-5p hsa-miR-302c-5p hsa-miR-302d-3p hsa-miR-302d-5p hsa-miR-3065-5p hsa-miR-30b-3p hsa-miR-30b-5p hsa-miR-3115 hsa-miR-3143 hsa-miR-3153 hsa-miR-3156-3p hsa-miR-3156-5p hsa-miR-3162-3p hsa-miR-32-5p hsa-miR-3200-5p
hsa-miR-3202 hsa-miR-320a-3p hsa-miR-324-3p hsa-miR-329-3p hsa-miR-331-3p hsa-miR-335-5p hsa-miR-338-5p hsa-miR-33a-3p hsa-miR-33a-5p hsa-miR-33b-3p hsa-miR-33b-5p hsa-miR-345-3p hsa-miR-34a-5p hsa-miR-34b-5p hsa-miR-34c-5p hsa-miR-3529-3p hsa-miR-3529-5p hsa-miR-3605-5p hsa-miR-3606-3p hsa-miR-3609 hsa-miR-361-5p hsa-miR-3612 hsa-miR-3613-3p hsa-miR-3619-5p hsa-miR-362-3p
hsa-miR-362-5p hsa-miR-3622b-5p hsa-miR-3666 hsa-miR-3667-3p hsa-miR-3678-3p hsa-miR-3679-5p hsa-miR-3681-3p hsa-miR-3689a-3p hsa-miR-3689b-3p hsa-miR-3689c hsa-miR-370-3p hsa-miR-372-3p hsa-miR-373-3p hsa-miR-376c-3p hsa-miR-379-5p hsa-miR-381-3p hsa-miR-3921 hsa-miR-3927-3p hsa-miR-3929 hsa-miR-3940-5p hsa-miR-3941 hsa-miR-3960 hsa-miR-3976 hsa-miR-3978 hsa-miR-409-3p
hsa-miR-424-5p hsa-miR-4257 hsa-miR-4273 hsa-miR-4279 hsa-miR-4287 hsa-miR-4295 hsa-miR-4301 hsa-miR-4316 hsa-miR-4319 hsa-miR-4324 hsa-miR-433-3p hsa-miR-4436b-3p hsa-miR-4438 hsa-miR-4446-5p hsa-miR-4458 hsa-miR-4467 hsa-miR-4469 hsa-miR-4476 hsa-miR-4478 hsa-miR-4480 hsa-miR-4482-3p hsa-miR-4497 hsa-miR-449a hsa-miR-449b-5p hsa-miR-449c-5p
hsa-miR-4500 hsa-miR-4507 hsa-miR-4524a-5p hsa-miR-4524b-5p hsa-miR-454-3p hsa-miR-455-3p hsa-miR-4632-5p hsa-miR-4643 hsa-miR-4646-5p hsa-miR-4649-3p hsa-miR-4653-5p hsa-miR-466 hsa-miR-4668-3p hsa-miR-4668-5p hsa-miR-4672 hsa-miR-4677-5p hsa-miR-4685-3p hsa-miR-4695-3p hsa-miR-4713-5p hsa-miR-4719 hsa-miR-4728-5p hsa-miR-4732-3p hsa-miR-4732-5p hsa-miR-4755-5p hsa-miR-4760-3p
hsa-miR-4766-5p hsa-miR-4772-3p hsa-miR-4789-3p hsa-miR-4796-3p hsa-miR-483-5p hsa-miR-484 hsa-miR-485-5p hsa-miR-488-3p hsa-miR-490-3p hsa-miR-495-3p hsa-miR-497-5p hsa-miR-5003-5p hsa-miR-5006-3p hsa-miR-500b-5p hsa-miR-501-5p hsa-miR-503-5p hsa-miR-505-3p hsa-miR-511-5p hsa-miR-513a-3p hsa-miR-513c-3p hsa-miR-514a-3p hsa-miR-514b-3p hsa-miR-515-5p hsa-miR-5197-5p hsa-miR-519a-3p
hsa-miR-519b-3p hsa-miR-519c-3p hsa-miR-519d-3p hsa-miR-519e-5p hsa-miR-520a-3p hsa-miR-526b-3p hsa-miR-539-5p hsa-miR-543 hsa-miR-544a hsa-miR-544b hsa-miR-548ae-3p hsa-miR-548ah-3p hsa-miR-548ah-5p hsa-miR-548aj-3p hsa-miR-548am-3p hsa-miR-548aq-3p hsa-miR-548c-3p hsa-miR-548j-3p hsa-miR-548u hsa-miR-548v hsa-miR-548x-3p hsa-miR-551b-5p hsa-miR-5582-3p hsa-miR-5590-3p hsa-miR-561-3p
hsa-miR-5688 hsa-miR-570-3p hsa-miR-574-5p hsa-miR-580-3p hsa-miR-580-5p hsa-miR-582-5p hsa-miR-590-5p hsa-miR-593-5p hsa-miR-595 hsa-miR-603 hsa-miR-605-5p hsa-miR-606 hsa-miR-610 hsa-miR-6124 hsa-miR-6165 hsa-miR-623 hsa-miR-628-5p hsa-miR-629-3p hsa-miR-629-5p hsa-miR-630 hsa-miR-646 hsa-miR-650 hsa-miR-6511a-5p hsa-miR-655-3p hsa-miR-664b-5p
hsa-miR-665 hsa-miR-670-5p hsa-miR-6728-3p hsa-miR-6733-5p hsa-miR-6734-3p hsa-miR-6735-5p hsa-miR-6739-3p hsa-miR-6739-5p hsa-miR-6740-3p hsa-miR-6740-5p hsa-miR-6742-3p hsa-miR-6743-3p hsa-miR-6746-5p hsa-miR-6758-3p hsa-miR-6758-5p hsa-miR-6770-5p hsa-miR-6777-3p hsa-miR-6778-5p hsa-miR-6779-5p hsa-miR-6780a-5p hsa-miR-6783-3p hsa-miR-6785-5p hsa-miR-6793-3p hsa-miR-6795-3p hsa-miR-6799-5p
hsa-miR-6806-5p hsa-miR-6808-5p hsa-miR-6814-5p hsa-miR-6817-3p hsa-miR-6818-5p hsa-miR-6820-5p hsa-miR-6826-3p hsa-miR-6831-5p hsa-miR-6832-3p hsa-miR-6832-5p hsa-miR-6838-5p hsa-miR-6839-3p hsa-miR-6852-5p hsa-miR-6856-5p hsa-miR-6867-3p hsa-miR-6867-5p hsa-miR-6871-5p hsa-miR-6873-3p hsa-miR-6876-5p hsa-miR-6879-5p hsa-miR-6883-5p hsa-miR-6884-5p hsa-miR-6885-3p hsa-miR-6887-3p hsa-miR-6888-3p
hsa-miR-6888-5p hsa-miR-6893-5p hsa-miR-7-1-3p hsa-miR-7-2-3p hsa-miR-7106-5p hsa-miR-711 hsa-miR-7110-3p hsa-miR-7113-3p hsa-miR-7151-3p hsa-miR-7154-5p hsa-miR-7156-5p hsa-miR-7159-3p hsa-miR-7159-5p hsa-miR-7160-5p hsa-miR-7161-5p hsa-miR-7162-3p hsa-miR-744-5p hsa-miR-761 hsa-miR-7843-5p hsa-miR-7849-3p hsa-miR-7853-5p hsa-miR-8060 hsa-miR-8063 hsa-miR-8072 hsa-miR-8075
hsa-miR-8083 hsa-miR-8087 hsa-miR-8485 hsa-miR-873-5p hsa-miR-877-3p hsa-miR-885-3p hsa-miR-9-5p hsa-miR-92a-3p hsa-miR-93-5p hsa-miR-939-3p hsa-miR-940 hsa-miR-98-3p hsa-miR-98-5p hsa-miR-99b-5p
